Transcription factor: POU6F2 (POU class 6 homeobox 2)
Species: Homo sapiens
Database: ChEA3 tissue library, lung
Content: genes co-expressed with the factor in samples of this tissue

Co-expressed genes (300):
SLCO1A2, LRRTM4, L2HGDH, GLIPR1L2, PACRGL, LDHAL6CP, TBC1D32, OR4A14P, CES3, MED9, EYS, GSG1, PGM5P2, RP1-76C18.1, HTN1, RP11-308D16.2, UTS2B, GADL1, UNC80, SPINK9, REXO1L1P, ZNF670-ZNF695, XKR9, MGAT4C, RDH16,
TMEM182, PCDHA4, HERC2P8, UGT8, ZNF519, RP11-153M7.3, HERC2P5, DPY19L2P2, C4BPB, AL023806.1, EPPIN, IGFL4, RP11-10O17.1, RP11-526A4.1, CT476828.20, CT476828.21, CT476828.5, CRYBB2P1, ALG11, ASB3, BBS5, ZSCAN30, AC008072.1, RP11-192H23.4, TMEM212,
POTEC, MYLK3, ZC3H11D, RASEF, DUX4L19, RP11-536C10.3, REDIC1, FOXD4L5, MTRFR, RGMA, C4orf36, GNRHR2, CYB5R4, ACSM2A, RP11-402K9.1, DUX4L26, CECR7, CCDC125, SRD5A1, RP1L1, GYG2P1, EFCAB3, CYB5R5, ZNF471, KCNB1,
LINC02898, RP11-74M13.4, AP002962.1, COL28A1, TBC1D8B, CCDC169, CDH8, ORC4, INO80C, KIAA1328, HTRA4, ADAMTSL3, CCDC122, ACOT11, CYSLTR1, MAB21L3, SHC4, MCF2L2, RP11-307A17.2, SULT1B1, GTF2IP13, PARP15, HTN3, RP11-47I22.4, FAM221A,
FAM47E, KPNA5, STK3, FAM228B, TBC1D29P, KLHL33, METTL21A, RP5-1063M23.3, STK33, MYORG, RP5-1000K24.2, SPP2, TCAF2, SLC22A25, ANKRD20A8P, OPHN1, SKINT1L, TECRL, USP17L11, FSIP2, PATE4, ZKSCAN3, ATP10B, APOL4, CFAP69,
NXNL2, CYP46A1, MIPOL1, FERRY3, MROH7, BLOC1S6, DYNAP, C2CD3, ZNF493, CHP2, WTIP, C15orf40, TMEM45A, RPS6KA5, SLC38A9, ANKRD20A3P, FGF13, ERVW-1, LRTM3, RP11-432M8.5, RPL3L, NIBAN3, AC008565.1, AC009299.4, CDC27P1,
TCTN1, SCART1, GOLGA8F, TCP10L3, CFAP54, HHLA1, LCLAT1, CAPS2, UGGT2, FAM241A, FAM135B, ATP9B, CMSS1, SLC5A12, HELB, ZNF480, ZNF793, CCDC90B, PGBD2, SLC35E3, ABCC9, DNTTIP2, GALR1, NME7, WDPCP,
RP11-749H20.3, GRIN2B, CCDC30, XRCC2, RP11-9J18.1, ANKLE1, EFCAB6, ABHD12B, ASTN2, FBXO15, TTC7B, FTO, ZNF705G, KIR3DX1, ROCK1P1, CYP3A5, ABCC12, CCDC148, TEX9, OPRM1, RP11-203I2.2, CFAP92, SPTLC3, LINC00680, ZNF788P,
SLC22A8, CLN5, SPC25, SCRN3, FRK, ODF2L, AC073333.1, NEGR1, ZNF562, TPTE2P2, SCD5, SHISA9, FAM120C, USP33, DNAH8, FAM90A24, OR7E94P, RGSL1, NEDD4, MTO1, SERPINA10, LPA, CSMD3, ANKRD30BP2, XKR4,
AKR1B15, SULT1C5P, TPH2, PDE6A, INTU, B4GALNT2, ANKRD20A19P, HLA-L, USH2A, ADH4, PCSK5, KATNAL2, STARD8, AC008132.13, SLC14A2, MTCO1P1, POTEI, TOGARAM2, CDC27P3, ACSM2B, ZNF37BP, FAR2P1, CACNB4, GRAMD4P7, FGGY,
PPIP5K2, PUS7L, C12orf60, EPS15P1, SLC9A4, OR11A1, USP6, ABCA9, KCNV1, AC004813.1, CTD-2554C21.2, MORC4, NAPG, CPN2, NOPCHAP1, NWD2, SLC22A20P, DELEC1, CTC-281F24.3, HERC2P4, ASPA, TSSC2, RPAP2, NQO2, GABRG3,
CHMP1B2P, ZDHHC15, ZNF429, MS4A4E, CEP43, TTC34, TRIM73, PKD1L2, DNM1P46, ZNF445, ZNF585A, DUX4L25, CYP2E1, KIF6, CCDC144A, SLC27A5, CA5A, KIAA2012, ZNF506, TMEM192, GOLGA6A, SPATA31E2P, SPATA6L, FAM153B, RAD51D
